GO term: inositol-1,4,5-trisphosphate 5-phosphatase activity
Species: Schizosaccharomyces pombe
Database: Gene Ontology annotations
Description: Catalysis of the reaction: 1D-myo-inositol 1,4,5-trisphosphate + H2O = 1D-myo-inositol 1,4-bisphosphate + phosphate.
Identifier: GO:0052658
Parent terms: is a inositol-polyphosphate 5-phosphatase activity
Aspect: molecular function
Evidence codes: IBA biological aspect of ancestor; IDA direct assay

Genes annotated directly (2):
- syj1 (inositol-1,4,5-trisphosphate 5-phosphatase 1): enables, IDA PMID:11348594; IDA PMID:15316017; IBA
- syj2 (inositol-1,4,5-trisphosphate 5-phosphatase 2): enables, IBA
